GO term: fluoride export across plasma membrane
Species: Arabidopsis thaliana
Database: Gene Ontology annotations
Description: The directed movement of fluoride ions from inside of a cell, across the plasma membrane and into the extracellular region.
Identifier: GO:0140116
Parent terms: is a export across plasma membrane; is a fluoride transmembrane transport
Aspect: biological process
Evidence codes: IBA biological aspect of ancestor

Genes annotated directly (1):
- AT2G41705 (camphor resistance CrcB family protein): involved in, IBA
